DisGeNET Gene-Phenotype Associations
Organism: Homo sapiens
Source: Harmonizome
Gene-phenotype associations sourced from curated repositories, GWAS catalogues, animal models and the scientific literature

Febrile Proteinuria: OCRL
Dolichocephalic: KIAA0586
Verbal Hallucinations: COMT, FOXP2
Cystathioninuria: CTH, DGUOK
  An elevated urinary concentration of cystathionine. (Human Phenotype Ontology, HP_0003153)
Dds Syndrome: HOOK1
Labial Pseudohypertrophy: LMNA
Hypogeusia: ELP1, RETREG1, KIF1A, SCN9A, SLC39A4, WNK1
Fg Syndrome: CASK, FLNA, MED12
  An X-linked disease characterized by retardation, hyperactivity, hypotonia, broad thumbs, big first toes and a characteristic facial appearance including macrocephaly and has an X-linked recessive inheritance pattern. (Human Disease Ontology, DOID_14711)
Extreme Exhaustion: TLR1, TLR2
After Pains: IL6, NOX4, NPY, TNF
Anisospondyly: COL2A1, FLNA, HSPG2, TRPV4
  Abnormally increased variability of the size of the vertebral bodies. (Human Phenotype Ontology, HP_0002879)
Hyperornithinemia: AFP, OAT, SLC25A15
  Increased concentration of ornithine in the blood. (Human Phenotype Ontology, HP_0012026)
Lisch Nodules: NF1
  The presence of pigmented, oval and dome-shaped raised hamartomatous nevi of the iris.. (Human Phenotype Ontology, HP_0009737)
Decreased Reticulin: CD34, CTNNB1, GLUL
Patchy Osteosclerosis: MTAP, SQSTM1, TBCE
  Patchy (irregular) increase in bone density. This can take on many forms depending on severity and distribution as can be seen on x-rays. (Human Phenotype Ontology, HP_0005686)
Underdeveloped Antitragus: KCTD1
  Reduction in the anterosuperior prominence of the area between the bottom of the incisura and the inner margin of the antihelix. (Human Phenotype Ontology, HP_0011251)
Astasia: NGLY1
Phantosmia: BDNF
Monocytopenia: GATA2, WAS
  An decreased number of circulating monocytes. (Human Phenotype Ontology, HP_0012312)
Subependymal Cysts: D2HGDH, GLUL, PDHX, PEX1, TXN2
Tachylalia: MAPT
Penile Freckling: PTEN
Aneuploidy: AURKA, CKAP5, KIF11, TLX1, TRIP13
  chromosome count is not an exact multiple of the haploid number (Mammalian Phenotype Ontology, MP_0004024)
Prominent Antihelix: AP4E1, EVC, EVC2, GLI2, RBM10, SLC16A2
  The presence of an abnormally prominent antihelix. (Human Phenotype Ontology, HP_0000395)
Acute Hyperammonemia: ATP5F1D, MCCC1, MCCC2, NAGS, SLC25A13
  An increased concentration of ammonia in the blood with sudden onset. (Human Phenotype Ontology, HP_0008281)
Bacteremia: AGER
  An infection that has as part bacteria located in the blood. (Infectious Disease Ontology, IDO_0000506)
Dry Cough: ACE, CD14, CRP, TTR
Vertical Clivus: FLNA
  An abnormal vertical orientation of the clivus (which normally forms a kind of slope from the sella turcica down to the region of the foramen magnum). (Human Phenotype Ontology, HP_0010559)
Equinus Calcaneus: HADHA, HADHB, HOXD10
  Abnormal plantar flexion of the calcaneus relative to the longitudinal axis of the tibia. This results in the angle between the long axis of the tibia and the long axis of the heel bone (calcaneus) being greater than 90 degrees. (Human Phenotype Ontology, HP_0008138)
Hypertransaminasaemia: TFAM
